GO term: lens placode formation involved in camera-type eye formation
Species: Bos taurus
Database: Gene Ontology annotations
Description: Establishment and formation of the optic placode, paired ectodermal placodes that become invaginated to form the embryonic lens vesicles.
Identifier: GO:0046619
Synonyms: optic placode formation in camera-type eye; optic placode formation involved in camera-style eye
Parent terms: is a lens placode formation; part of embryonic camera-type eye formation
Aspect: biological process
Evidence codes: IEA electronic annotation

Genes annotated directly (1):
- PROX1 (prospero homeobox 1): involved in, IEA
